Phenotype: increased number of plasmid catenanes
Species: Schizosaccharomyces pombe
Database: PomBase single-locus phenotype annotations
Description: A cell phenotype in which a cell contains a larger number plasmid catenanes than normal. Plasmid catenanes are structures formed by two or more copies of a circular plasmid DNA molecule catenated together.
Identifier: FYPO:0004580
Synonyms: increased number of catenated plasmids; increased number of plasmid catenanes during vegetative growth; increased plasmid catenane level
Parent terms: is a abnormal vegetative cell phenotype

Genes whose perturbation gives this phenotype (1):
- top2 (DNA topoisomerase II): top2-191 (unknown, Not assayed or wild type, Other) PMID:15957215
